# Tetralogy of fallot and glaucoma

Organism: Homo sapiens
Source: Enrichr library Rare Diseases AutoRIF ARCHS4 Predictions
Set type: genes associated with a disease
Resource: https://amp.pharm.mssm.edu/geneshot/

Genes (200):
ABCG2, ACE, ACE2, ACSL5, ACY1, ADAMDEC1, ADGRG7, AKR7A3, ALDOB, ALPI, AMN, AMOT, ANPEP, AOC1, APOA4, APOBEC1, AQP2, B3GALT5, BAIAP2L2, BTNL3, BTNL8, C11orf86, C17orf78, C1orf115, CA12,
CCL25, CDH16, CDH17, CDHR2, CDHR5, CDX1, CDX2, CES2, CHP2, CLCA1, CLCNKA, CLCNKB, CLDN15, CLDN7, CLIC5, CLRN3, CMBL, COL4A3, COL4A4, COL8A2, CPO, CREB3L3, CUBN, CYP2C18, CYP2J2,
CYP4F12, CYP4F2, CYS1, DEFA5, DEFA6, DGAT1, DHRS11, DMBT1, DPEP1, DPP4, ENTPD5, ENTPD8, EPCAM, EPS8L3, ERICH4, FABP2, FABP6, FAM3B, FMO1, FUT3, GATA6, GBA3, GNA11, GPA33, GUCA2A,
GUCA2B, GUCY2C, HEPH, HHLA2, HKDC1, HNF4G, HOXD13, HSD11B2, IL22RA1, INAVA, IRS4, ISX, ITLN2, KCNJ1, KCNJ13, KCNJ16, KHK, KRT20, LGALS4, LRRC19, LRRC66, MALL, MALRD1, MAOA, MDM2,
MEP1A, MEP1B, MGAM, MGAM2, MIOX, MISP, MOGAT2, MS4A10, MST1L, MTTP, MUC13, MUC17, MUC3A, MYO1A, MYO5B, MYO7B, NAALADL1, NAT2, NAT8, NHERF4, NR1H4, NR1I2, OAT, OLFM4, OTC,
PBLD, PCK1, PDZK1, PEPD, PHGR1, PKHD1, PLA2G12B, PLA2G2A, PLB1, PLCB3, PLEKHG6, PLS1, PPP1R14D, PRAP1, PRR15L, PRSS8, PTPRH, RBP2, REG3A, REG4, RP11-400G3.5, SCIN, SDCBP2, SELENOP, SI,
SLC10A2, SLC12A1, SLC12A3, SLC13A1, SLC13A2, SLC15A1, SLC1A1, SLC22A12, SLC22A6, SLC22A8, SLC23A1, SLC28A1, SLC34A1, SLC39A5, SLC3A1, SLC46A3, SLC51B, SLC5A1, SLC5A12, SLC5A9, SLC6A19, SLC6A20, SLC7A9, SLC9A3, SOWAHA,
SPINK4, SULT1A2, TINAG, TM4SF20, TM6SF2, TMEM253, TMEM37, TMEM72, TMEM82, TMIGD1, TSPAN12, TSPAN8, TUBAL3, UGT1A5, UGT2A3, UGT2B7, UMOD, UNC5CL, USH1C, VIL1, WDR72, XPNPEP2, ZG16, ZNF503, ZNF703
